Disease: anterior uveitis
Species: Rattus norvegicus
Database: Alliance of Genome Resources disease annotations
Description: Inflammation of the anterior uvea comprising the iris, angle structures, and the ciliary body. Manifestations of this disorder include ciliary injection, exudation into the anterior chamber, iris changes, and adhesions between the iris and lens (posterior synechiae). Intraocular pressure may be increased or reduced.
Identifier: DOID:1407
Parent terms: is a panuveitis
Child terms with annotated genes: Behcet's disease (81); iridocyclitis (5)
Evidence codes: IDA direct assay; IEA electronic annotation; IEP expression pattern

Associated genes (29):
- Akr1b1 (aldo-keto reductase family 1 member B1): implicated, IDA PMID:17898287
- C2 (complement C2): implicated via orthology, IEA based on C2 (Hsa)
- C3 (complement C3): marker, IEP PMID:16751365 | marker via orthology, IEA based on C3 (Hsa)
- Ccl12 (C-C motif chemokine ligand 12): implicated via orthology, IEA based on CCL2 (Hsa) | marker via orthology, IEA based on CCL2 (Hsa)
- Ccl2 (C-C motif chemokine ligand 2): marker, IEP PMID:9404715 | marker via orthology, IEA based on CCL2 (Hsa) | implicated via orthology, IEA based on CCL2 (Hsa) | implicated, IDA PMID:18087711
- Ccl3 (C-C motif chemokine ligand 3): marker, IEP PMID:12144807
- Ccr1 (C-C motif chemokine receptor 1): marker, IEP PMID:11687534
- Ccr5 (C-C motif chemokine receptor 5): marker, IEP PMID:15790900
- Cd59b (CD59b molecule): implicated, IDA PMID:16751365
- Cfb (complement factor B): implicated via orthology, IEA based on C2 (Hsa), CFB (Hsa) | marker via orthology, IEA based on CFB (Hsa)
- Cfh (complement factor H): implicated via orthology, IEA based on CFH (Hsa)
- H2-m10.6l (histocompatibility 2, M region locus 10.6 like): implicated via orthology, IEA based on HLA-B (Hsa)
- Il1rn (interleukin 1 receptor antagonist): implicated via orthology, IEA based on IL1RN (Hsa) | marker, IEP PMID:7928184
- Nos2 (nitric oxide synthase 2): marker, IEP PMID:21976127
- RT1-A1 (RT1 class Ia, locus A1): implicated via orthology, IEA based on HLA-B (Hsa)
- RT1-A2 (RT1 class Ia, locus A2): implicated via orthology, IEA based on HLA-B (Hsa)
- RT1-CE1 (RT1 class I, locus1): implicated via orthology, IEA based on HLA-B (Hsa)
- RT1-CE11 (RT1 class I, locus CE11): implicated via orthology, IEA based on HLA-B (Hsa)
- RT1-CE14 (RT1 class I, locus CE14): implicated via orthology, IEA based on HLA-B (Hsa)
- RT1-CE16 (RT1 class I, locus CE16): implicated via orthology, IEA based on HLA-B (Hsa)
- RT1-CE2 (RT1 class I, locus CE2): implicated via orthology, IEA based on HLA-B (Hsa)
- RT1-M10-ps4 (RT1 class I, locus M10, pseudogene 4): implicated via orthology, IEA based on HLA-B (Hsa)
- RT1-M2 (RT1 class Ib, locus M2): implicated via orthology, IEA based on HLA-B (Hsa)
- RT1-S3 (RT1 class Ib, locus S3): implicated via orthology, IEA based on HLA-B (Hsa)
- Serpinf1 (serpin family F member 1): marker, IEP PMID:16368716
- Thbd (thrombomodulin): implicated via orthology, IEA based on THBD (Hsa)
- Tlr2 (toll-like receptor 2): implicated via orthology, IEA based on TLR2 (Hsa)
- Tlr4 (toll-like receptor 4): implicated via orthology, IEA based on TLR4 (Hsa)
- Tnf (tumor necrosis factor): implicated via orthology, IEA based on TNF (Hsa)

Further genes annotated to more specific terms (63):
Abcb1a, Abcb1b, Ace, Adipoq, Cat, Cd40lg, Cpb2, Crp, Ctla4, Cyp1a1, Dhcr7, Edn1, F5, Fas, Fcgr3a, Fut2, Hmox1, Icam1, Ifng, Ikbkg, Il10, Il17a, Il18, Il1a, Il1b,
Il2, Il21r, Il23r, Il4, Il6, Irf8, Itga2, Itgam, Mbl2, Mir155, Mmp2, Mmp9, Nat1, Nat2, Nat3, Nod2, Nos3, Pon1, Proz, Ptpn22, RT1-B, RT1-Bb, RT1-Db1, RT1-Db2, RT1-DMa,
RT1-DMb, Serpine1, Slc11a1, Sod1, Stat3, Stat4, Tgfb1, Tlr3, Tnfrsf1a, Vdr, Vegfa, Vim, Vwf
